holoprosencephaly
Rattus norvegicus, Rat Genome Database disease ontology annotations

A congenital nervous system abnormality characterized by failed or incomplete separation of the forebrain early in gestation; it is accompanied by a spectrum of characteristic craniofacial anomalies.

Identifier: DOID:4621
Synonyms: alobar holoprosencephalies; alobar holoprosencephaly; arhinencephalies; Arhinencephaly; DeMyer sequence; Holoprosencephalies
Parent terms: is a chromosomal disease; is a syndrome; is a congenital nervous system abnormality; is a Agenesis of Corpus Callosum; is a Multiple Abnormalities; is a Craniofacial Abnormalities
Child terms with annotated genes: agnathia-otocephaly complex (3); chromosome 1q41-q42 deletion syndrome (3); Holoprosencephaly 13, X-linked (1); holoprosencephaly 12 (1); holoprosencephaly 2 (2); holoprosencephaly 9 (5); holoprosencephaly 3 (1); holoprosencephaly 7 (2); holoprosencephaly 11 (1); holoprosencephaly 5 (1); holoprosencephaly 4 (1); holoprosencephaly 1 (1); X-linked Microhydranencephaly (1); Holoprosencephaly 14 (1); Holoprosencephaly, Ectrodactyly, and Bilateral Cleft Lip/Palate (1); Holoprosencephaly 10 (2)
Evidence codes: ISO sequence orthology; ISS sequence or structural similarity

Genes annotated directly (28):
- Arid1a (AT-rich interaction domain 1A): ISO from ClinVar PMID:25741868
- Boc (BOC cell adhesion associated, oncogene regulated): ISO from ClinVar PMID:28677295
- Cc2d2a (coiled-coil and C2 domain containing 2A): ISO from ClinVar PMID:16199547
- Cdon (cell adhesion associated, oncogene regulated): ISO from ClinVar PMID:20301702
- Chd7 (chromodomain helicase DNA binding protein 7): ISO from ClinVar PMID:25741868
- Creb1 (cAMP responsive element binding protein 1): ISO PMID:18338389
- Cripto (cripto, EGF-CFC family member): ISO from CTD PMID:12073012
- Disp1 (dispatched RND transporter family member 1): ISO from ClinVar PMID:25741868
- Dll1 (delta like canonical Notch ligand 1): ISO from ClinVar PMID:28492532
- Fgf8 (fibroblast growth factor 8): ISO from ClinVar PMID:18596921
- Fgfr1 (Fibroblast growth factor receptor 1): ISO from ClinVar PMID:12627230
- Foxh1 (forkhead box H1): ISO from ClinVar PMID:18538293
- Gas1 (growth arrest-specific 1): ISO from CTD PMID:17525797
- Gli2 (GLI family zinc finger 2): ISO from ClinVar PMID:25741868; ISO from CTD PMID:27585885
- Lama5 (laminin subunit alpha 5): ISO from ClinVar PMID:25741868
- Nodal (nodal growth differentiation factor): ISO from ClinVar PMID:19064609; ISO from CTD PMID:23264560
- Nosip (nitric oxide synthase interacting protein): ISS from MouseDO
- Nptn (neuroplastin): ISO from ClinVar PMID:25741868
- Pgap1 (post-GPI attachment to proteins inositol deacylase 1): ISS from MouseDO
- Pign (phosphatidylinositol glycan anchor biosynthesis, class N): ISS from MouseDO
- Ptch1 (patched 1): ISO PMID:11941477; ISO from ClinVar PMID:25741868
- Shh (sonic hedgehog signaling molecule): ISO PMID:10441331; ISO from ClinVar PMID:10479723; ISO PMID:11919111; 2 more | treatment, ISO PMID:18338389
- Six3 (SIX homeobox 3): ISO from CTD PMID:10369266; ISO from ClinVar PMID:10369266; ISO PMID:10369266; 1 more
- Sufu (SUFU negative regulator of hedgehog signaling): ISO from ClinVar PMID:24728327
- Tgif1 (TGFB-induced factor homeobox 1): ISO from ClinVar; ISO PMID:10835638; ISO from CTD PMID:16705179
- Tubb3 (tubulin, beta 3 class III): ISO from ClinVar PMID:25741868
- Twsg1 (twisted gastrulation BMP signaling modulator 1): ISO from CTD PMID:15013800
- Zic2 (Zic family zinc finger 2): ISO from ClinVar PMID:11285244; ISO PMID:18617531; ISO PMID:22847929; 1 more

Genes annotated directly: ISO from ClinVar (4):
Cacna1c, Kmt2d, Matn4, Stag2

Further genes annotated to more specific terms (11):
- Cep290 (centrosomal protein 290)
- Cnot1 (CCR4-NOT transcription complex, subunit 1)
- Gpkow (G patch domain and KOW motifs)
- Lama1 (laminin subunit alpha 1)
- Nsd1 (nuclear receptor binding SET domain protein 1)
- Pkd2 (polycystin 2, transient receptor potential cation channel)
- Plch1 (phospholipase C, eta 1)
- Pomt2 (protein-O-mannosyltransferase 2)
- Prrx1 (paired related homeobox 1)
- Tp53bp2 (tumor protein p53 binding protein, 2)
- Trappc10 (trafficking protein particle complex subunit 10)
